# abdominal vesA neuron

Organism: Drosophila melanogaster
Source: FlyBase phenotype annotations (phenotypic class, or the anatomical structure affected)

Sensory neuron of vc1. It fasciculates in branch c of the segmental nerve, SNc (Campos-Ortega and Hartenstein, 1997). It develops from a common precursor with the abdominal vdaD neuron (Veling et al., 2019).

Genes whose perturbation gives this phenotype (1):
- insc (inscuteable): insc<22> PMID:11171389

Identifier: FBbt:00002468
Synonyms: vc1 neuron; vp1 neuron
Parent terms: is a larval segmental nerve sensory neuron; is a larval abdominal segmental nerve neuron; is a larval abdominal nerve sensory neuron; is a sensory neuron of campaniform sensillum; is a larval external sense organ sensory neuron; is a abdominal sensory neuron
